Organism: Homo sapiens
Source: Enrichr library GO Biological Process 2026
Set type: genes annotated to a Gene Ontology biological process
Resource: http://www.geneontology.org/

Genes (83):
DAD1, GK2, ST3GAL6, ALG9, TPI1, MGAT4B, GBGT1, TNIP1, AQP11, LARGE1, GAL3ST4, ALG12, GAL3ST2, ST8SIA6, ALG8, DDOST, B4GALT5, GCNT1, FUT3, GMPPB, FUT7, POFUT3, ST3GAL2, DPAGT1, ALG10B,
ALG11, FUT6, FUT4, GOLGA2, ALG3, ATP7A, GOLPH3, ST8SIA4, DPM1, MPDU1, TMEM59, NUS1, FUT2, GK, SERP1, FUT9, TKT, GCNT2, GBA2, FUT1, B3GNT6, ARFGEF1, PMM2, SCCPDH, ALG6,
A4GNT, ALG5, FUT5, ST3GAL3, COG7, ST6GALNAC2, ALG1L2, B3GALT5, B3GALT2, ST3GAL4, SRD5A3, GK5, GK3, ALG13, ST3GAL1, ALG2, B3GNT5, B3GALNT2, ST3GAL5, ST6GALNAC1, GALNTL5, ALG14, FKTN, RFT1, G6PD,
ALG1, ST8SIA3, MGAT4A, COG3, GBA1, C20orf173, NPC1, ST8SIA2

Set: Carbohydrate Derivative Biosynthetic Process (GO:1901137)
